# regulation of translation in response to endoplasmic reticulum stress (GO:0036490)

Organism: Drosophila melanogaster
Source: FlyEnrichr library GO Biological Process GeneRIF Predicted zscore
Set type: genes predicted for the term from their co-expression with genes already linked to it

Genes (45):
AGO2, AlaRS, Arp3, CG3251, cpa, cpb, Cul4, Cyfip, Dark, dos, Exo84, gammaCOP, Ge-1, Hrs, JhI-21, l(2)gd1, loco, MAPk-Ak2, Moe, mop, mst, ncd, Opa1, Patj, pds5,
Pi3K92E, Pngl, pnr, pnt, PPO3, Rab11, Rip11, RNaseZ, Sara, sax, scf, Sec6, SMC1, spi, step, Swip-1, tefu, Vps16A, Xbp1, yata
